# gga-miR-1451-3p

Organism: Gallus gallus
Source: miRDB v6.0
Method: targets predicted by MirTarget, scored from 50 to 100; a score above 80 is most likely real

Predicted targets, score 80 to 90 (23):
PHYHIPL FNDC3A SLITRK4 DPH5 AGPAT5L KLF12 HDAC9 FRA10AC1 ARHGDIB ROR1 LOC428335 CALCOCO2 DDO SMIM18 RBM26 THSD4 MYO3B CHRNB3 REEP3 RABGAP1L HNRNPAB RGS12 ELL2

Predicted targets, score 90 to 100 (4):
- SLC24A3 (solute carrier family 24 member 3)
- UNC5C (unc-5 netrin receptor C)
- COL1A2 (collagen type I alpha 2 chain)
- ARVCF (armadillo repeat gene deleted in velocardiofacial syndrome)

Transcript models since retired from RefSeq, score 80 or more (31):
- XM_004938611
- XM_004938613
- XM_004939640
- XM_004939641
- XM_004940143
- XM_015275159
- XM_015275161
- XM_015275164
- XM_015275168
- XM_015275169
- XM_015275605
- XM_015275608
- XM_015275611
- XM_015276104
- XM_015277145
- XM_015277146
- XM_015282378
- XM_015284568
- XM_015284574
- XM_015284580
- XM_015287736
- XM_015287963
- XM_015290136
- XM_015290139
- XM_015290140
- XM_015290143
- XM_015290144
- XM_015290145
- XM_015290147
- XM_015293750
- XM_414573
